# high sodium chloride concentration osmotic avoidance variant

Organism: Caenorhabditis elegans
Source: WormBase phenotype annotations

Animals exhibit variations in their avoidance response to high concentrations of sodium chloride solution compared to control.

Genes whose perturbation gives this phenotype (4):
- avr-15 (Ig-like domain-containing protein;Neurotransmitter-gated ion-channel transmembrane domain-containing protein): (allele) WBPaper00032335
- daf-25 (Dauer abnormal formation protein 25): (allele) WBPaper00037841
- avr-14 (Ig-like domain-containing protein;Neurotransmitter-gated ion-channel ligand-binding domain-containing protein): (allele) WBPaper00032335
- Y48G1A.8: (allele) WBPaper00037841

Identifier: WBPhenotype:0001453
Parent terms: is a osmotic avoidance variant
